positive regulation of integrin activation
Homo sapiens, Harmonizome dataset GO Biological Process Annotations 2025

Any process that activates or increases the frequency, rate, or extent of integrin activation. (Gene Ontology, GO_0033625)

Link: http://amigo.geneontology.org/amigo/term/GO:0033625
Set type: biological process
Association: gene-biological process associations from curated gene annotations
Measurement: association by literature curation

Genes (11):
- P2RY12 (purinergic receptor P2Y12)
- RAP1B (RAP1B, member of RAS oncogene family)
- CXCL13 (C-X-C motif chemokine ligand 13)
- PIEZO1 (piezo type mechanosensitive ion channel component 1 (Er blood group))
- FERMT2 (FERM domain containing kindlin 2)
- CDH17 (cadherin 17)
- SRC (SRC proto-oncogene, non-receptor tyrosine kinase)
- PLEK (pleckstrin)
- FERMT1 (FERM domain containing kindlin 1)
- RASIP1 (Ras interacting protein 1)
- SKAP1 (src kinase associated phosphoprotein 1)
